Organism: Rattus norvegicus
Source: Gene Ontology annotations
Aspect: molecular function
Evidence codes: IEA electronic annotation; ISO sequence orthology

Genes annotated directly (1):
- Nsd3 (nuclear receptor binding SET domain protein 3): enables, IEA; ISO

GO term: histone H3K4 dimethyltransferase activity
Catalysis of the reaction: L-lysyl4-[histone H3] + 2 S-adenosyl-L-methionine = 2 H+ + N6,N6-dimethyl-L-lysyl4-[histone H3] + 2 S-adenosyl-L-homocysteine. This reaction is the successive addition of two methyl groups to the unmethylated lysine residue at position 4 of histone H3, producing histone H3K4me2.
Identifier: GO:0140946
Synonyms: histone H3K4 dimethylase activity; histone lysine N-dimethyltransferase activity (H3-K4 specific)
Parent terms: is a histone H3K4 methyltransferase activity
